Organism: Saccharomyces cerevisiae S288C
Source: Gene Ontology annotations
Aspect: biological process
Evidence codes: IBA biological aspect of ancestor; IMP mutant phenotype

Genes annotated directly (2):
- CHL1 (DNA helicase): involved in, IMP PMID:23334284; IBA
- CTF4 (chromatin-binding protein CTF4): involved in, IMP PMID:23334284

Further genes annotated to more specific terms (21):
- IML3 (Iml3p)
- SMC1 (cohesin subunit SMC1)
- CSM3 (Csm3p)
- SCC2 (cohesin-loading factor complex subunit SCC2)
- AFT1 (DNA-binding transcription factor AFT1)
- MCD1 (kleisin alpha)
- MPS3 (Mps3p)
- ECO1 (Eco1p)
- SCC4 (cohesin-loading factor complex subunit SCC4)
- POL30 (proliferating cell nuclear antigen)
- MCM16 (Mcm16p)
- GPN2 (GTPase GPN2)
- CTF3 (Ctf3p)
- REC8 (Rec8p)
- SMC3 (cohesin subunit SMC3)
- CTF19 (Ctf19p)
- IRR1 (cohesin subunit IRR1)
- SRC1 (Src1p)
- MCM21 (Mcm21p)
- CHL4 (Chl4p)
- MCM22 (Mcm22p)

GO term: establishment of sister chromatid cohesion
The process in which the sister chromatids of a replicated chromosome become associated with each other during S phase.
Identifier: GO:0034085
Parent terms: is a cell cycle process; part of sister chromatid cohesion
Child terms with annotated genes: establishment of mitotic sister chromatid cohesion (20); establishment of meiotic sister chromatid cohesion (7)
